Disease: microcephaly 17, primary, autosomal recessive
Species: Homo sapiens
Database: GenCC gene-disease validity submissions
Identifier: MONDO:0014908

Genes (1):
- CIT (citron rho-interacting serine/threonine kinase): moderate (autosomal recessive, Ambry Genetics); strong (autosomal recessive, Labcorp Genetics (formerly Invitae)) PMID:27453579 PMID:27503289; strong (autosomal recessive, G2P) PMID:27453578
